# Glial cells, Cerebella

Organism: Mus musculus
Source: singleCellBase
Tissue: Cerebella

Markers, PMID 30220501 (2):
- Gdf10 (growth differentiation factor 10)
- Hopx (HOP homeobox)

Subtypes: Bergmann glia cells
Papers: A Single-Cell Transcriptional Atlas of the Developing Murine Cerebellum
